Organism: Homo sapiens
Source: Harmonizome dataset GeneSigDB Published Gene Signatures
Set type: PubMedID
Association: gene-PubMedID associations by PubMedID of publication reporting gene signature
Measurement: association by data aggregation

Genes (64):
- MPP2 (MAGUK p55 scaffold protein 2)
- PF4 (platelet factor 4)
- TAS2R7 (taste 2 receptor member 7)
- CALCOCO1 (calcium binding and coiled-coil domain 1)
- ITSN1 (intersectin 1)
- GABBR1 (gamma-aminobutyric acid type B receptor subunit 1)
- NPY5R (neuropeptide Y receptor Y5)
- DDR1 (discoidin domain receptor tyrosine kinase 1)
- INSL3 (insulin like 3)
- IDE (insulin degrading enzyme)
- ABL2 (ABL proto-oncogene 2, non-receptor tyrosine kinase)
- WNT6 (Wnt family member 6)
- IRAK3 (interleukin 1 receptor associated kinase 3)
- OR3A1 (olfactory receptor family 3 subfamily A member 1)
- HLA-C (major histocompatibility complex, class I, C)
- PLCB1 (phospholipase C beta 1)
- TBXA2R (thromboxane A2 receptor)
- GALR3 (galanin receptor 3)
- CABIN1 (calcineurin binding protein 1)
- GNAS (GNAS complex locus)
- NRGN (neurogranin)
- SRP72 (signal recognition particle 72)
- TP53TG1 (TP53 target 1)
- OR2B2 (olfactory receptor family 2 subfamily B member 2)
- RAB2A (RAB2A, member RAS oncogene family)
- CXCL10 (C-X-C motif chemokine ligand 10)
- GRPR (gastrin releasing peptide receptor)
- IL2RA (interleukin 2 receptor subunit alpha)
- HLA-DOA (major histocompatibility complex, class II, DO alpha)
- IFNA17 (interferon alpha 17)
- EDA (ectodysplasin A)
- RHOD (ras homolog family member D)
- FCAR (Fc alpha receptor)
- TYMP (thymidine phosphorylase)
- RASL10A (RAS like family 10 member A)
- EPOR (erythropoietin receptor)
- MASP1 (MBL associated serine protease 1)
- OR12D3 (olfactory receptor family 12 subfamily D member 3)
- RHOT2 (ras homolog family member T2)
- IL33R (interleukin 33 receptor)
- PPP2R5D (protein phosphatase 2 regulatory subunit B'delta)
- OR7A5 (olfactory receptor family 7 subfamily A member 5)
- IFNAR2 (interferon alpha and beta receptor subunit 2)
- RAB6B (RAB6B, member RAS oncogene family)
- LRRN2 (leucine rich repeat neuronal 2)
- FRS2 (fibroblast growth factor receptor substrate 2)
- FGF16 (fibroblast growth factor 16)
- SFRP1 (secreted frizzled related protein 1)
- RAB1B (RAB1B, member RAS oncogene family)
- CD40 (CD40 molecule)
- CHN2 (chimerin 2)
- BDKRB1 (bradykinin receptor B1)
- TPI1 (triosephosphate isomerase 1)
- SRGAP3 (SLIT-ROBO Rho GTPase activating protein 3)
- NTF3 (neurotrophin 3)
- IL5RA (interleukin 5 receptor subunit alpha)
- TNFRSF1B (TNF receptor superfamily member 1B)
- GABBR2 (gamma-aminobutyric acid type B receptor subunit 2)
- RAB36 (RAB36, member RAS oncogene family)
- CNIH4 (cornichon family member 4)
- RASA2 (RAS p21 protein activator 2)
- RRAD (RRAD, Ras related glycolysis inhibitor and calcium channel regulator)
- IL19 (interleukin 19)
- MCF2L (MCF.2 cell line derived transforming sequence like)

Gene list: 18722011-SuppTable2l
Study: PMID:18722011
Link: http://genesigdb.org/genesigdb/signaturedetail.jsp?signatureId=18722011-SuppTable2l
